GO term: 2-phenylethylamine receptor activity
Species: Bos taurus
Database: Gene Ontology annotations
Description: Combining with the biogenic amine 2-phenylethylamine to initiate a change in cell activity.
Identifier: GO:1990080
Synonyms: beta-phenylethylamine receptor activity
Parent terms: is a G protein-coupled amine receptor activity
Aspect: molecular function
Evidence codes: IBA biological aspect of ancestor; IEA electronic annotation

Genes annotated directly (1):
- F1MNY9: enables, IBA; IEA
